Reduced malonyl-CoA decarboxylase activity in cultured fibroblasts
Homo sapiens, Human Phenotype Ontology gene annotations

Activity of malonyl-CoA decarboxylase (EC 4.1.1.9) below the lower limit of normal in cultured fibroblasts.

Identifier: HP:6000355
Parent terms: is a Abnormal enzyme activity in cultured fibroblasts

Genes with this phenotype in their diseases (1):
- MLYCD (malonyl-CoA decarboxylase): malonic aciduria (OMIM:248360, 1/1); Malonic aciduria (ORPHA:943, frequent)
